GO term: retinol binding
Species: Caenorhabditis elegans
Database: Gene Ontology annotations
Description: Binding to retinol, vitamin A1, 2,6,6-trimethyl-1-(9'-hydroxy-3',7'-dimethylnona-1',3',5',7'-tetraenyl)cyclohex-1-ene, one of the three components that makes up vitamin A. Retinol is an intermediate in the vision cycle and it also plays a role in growth and differentiation.
Identifier: GO:0019841
Synonyms: vitamin A1 alcohol binding; vitamin A1 binding
Parent terms: is a retinoid binding; is a vitamin binding; is a alcohol binding
Aspect: molecular function
Evidence codes: ISS sequence or structural similarity

Genes annotated directly (1):
- far-2 (Fatty-acid and retinol-binding protein 2): enables, ISS PMID:12592563
